Gene list: SDQ(WBbt:0006844)
Species: Caenorhabditis elegans
Database: WormEnrichr library Anatomic Associations WormBase 2018
Set type: genes associated with an anatomical structure

Genes (40):
- dyc-1 (Dystrophin-like protein 1)
- unc-36 (Voltage-dependent calcium channel unc-36)
- egl-21 (Carboxypeptidase E)
- tyra-3 (G-protein coupled receptors family 1 profile domain-containing protein)
- lin-41 (Protein lin-41)
- unc-7 (Innexin;Innexin unc-7)
- pkc-1 (Protein kinase C;Protein kinase C-like 1B)
- ceh-43 (Homeobox domain-containing protein;Homeobox protein ceh-43)
- spp-3 (Saposin B-type domain-containing protein)
- mpz-1 (PDZ domain-containing protein)
- unc-32 (V-type proton ATPase 116 kDa subunit a 1)
- srab-12 (Serpentine Receptor, class AB (class A-like))
- inx-7 (Innexin;Innexin-7)
- unc-47 (Vesicular GABA transporter)
- lgc-55 (Ligand-Gated ion Channel)
- ceh-20 (Homeobox protein ceh-20)
- ser-2 (G-protein coupled receptors family 1 profile domain-containing protein;Tyramine receptor Ser-2)
- mec-1 (BPTI/Kunitz inhibitor domain-containing protein;CRE-MEC-1 protein;Papilin)
- unc-69 (Short coiled-coil protein;Short coiled-coil protein homolog)
- lad-2 (Ig-like domain-containing protein;Neuroglian)
- lin-14 (Protein lin-14)
- flp-12 (FMRF-Like Peptide)
- let-7 (ncRNA)
- unc-17 (Vesicular acetylcholine transporter unc-17)
- madd-2 (E3 ubiquitin-protein ligase TRIM9)
- unc-2 (Voltage-dependent calcium channel type A subunit alpha-1)
- egl-6 (G-protein coupled receptors family 1 profile domain-containing protein)
- unc-9 (Innexin;Innexin unc-9)
- acr-2 (Acetylcholine receptor subunit beta-type acr-2)
- ast-1 (Transcription factor ast-1)
- cho-1 (High-affinity choline transporter 1)
- ani-1 (Anillin-like protein 1)
- lin-4 (ncRNA)
- mig-5 (Segment polarity protein dishevelled homolog mig-5)
- scc-1 (Sister chromatid cohesion protein 1)
- fmi-1 (Cadherin EGF LAG seven-pass G-type receptor fmi-1)
- pig-1 (Maternal embryonic leucine zipper kinase)
- cam-1 (Tyrosine-protein kinase receptor cam-1)
- nck-1 (NCK (Non-Catalytic region of tyrosine Kinase) adaptor protein family)
- npr-1 (Neuropeptide receptor npr-1)
